# TG(18:3(6Z,9Z,12Z)/16:0/20:4(8Z,11Z,14Z,17Z))

Organism: Homo sapiens
Source: Harmonizome dataset HMDB Metabolites of Enzymes
Set type: metabolite
Association: protein-metabolite associations by manual literature curation
Measurement: association by literature curation

Genes (34):
APOA1, APOA4, APOA5, APOB, APOC3, APOE, CD36, CEL, CES1, CETP, CPT1A, CPT1B, CPT2, DGAT1, DGAT2, LIPA, LIPC, LIPE, LIPF, LIPG, LPL, MGLL, MOGAT1, MOGAT2, MOGAT3,
MTTP, P4HB, PLB1, PNLIP, PNLIPRP1, PNLIPRP2, PNPLA3, PNPLA4, SLC27A1

Link: http://www.hmdb.ca/metabolites/HMDB52882
